GO term: very-low-density lipoprotein particle receptor activity
Species: Homo sapiens
Database: Gene Ontology annotations
Description: Combining with a very-low-density lipoprotein particle and delivering the very-low-density lipoprotein into the cell via endocytosis.
Identifier: GO:0030229
Synonyms: very-low-density lipoprotein receptor activity; VLDL receptor
Parent terms: is a lipoprotein particle receptor activity
Aspect: molecular function
Evidence codes: IBA biological aspect of ancestor; IDA direct assay; IEA electronic annotation; TAS traceable author statement

Genes annotated directly (4):
- APOBR (apolipoprotein B receptor): enables, IBA
- LDLR (low density lipoprotein receptor): enables, IDA PMID:8626535; IEA
- LRP8 (LDL receptor related protein 8): enables, IDA PMID:8626535; IEA
- VLDLR (very low density lipoprotein receptor): enables, TAS PMID:20005821; IDA PMID:8083232; IEA
